Disease: fetal encasement syndrome
Species: Homo sapiens
Database: Alliance of Genome Resources disease annotations
Description: A syndrome that has material basis in homozygous mutation in the CHUK gene on chromosome 10q24 and is characterized by multiple fetal malformations including defective face and seemingly absent limbs, which are bound to the trunk and encased under the skin.
Identifier: DOID:0060647
Synonyms: cocoon syndrome
Parent terms: is a autosomal recessive disease; is a syndrome; is a Skin Abnormalities; is a Fetal Diseases; is a Congenital Limb Deformities; is a Craniofacial Abnormalities
Evidence codes: IAGP association of genotype and phenotype; IEA electronic annotation

Associated genes (1):
- CHUK (component of inhibitor of nuclear factor kappa B kinase complex): implicated via orthology, IEA based on Chuk (Mmu) | implicated, IAGP
